Organism: Gallus gallus
Source: Gene Ontology annotations
Aspect: biological process
Evidence codes: IEA electronic annotation

Genes annotated directly (2):
- PNPT1 (polyribonucleotide nucleotidyltransferase 1): involved in, IEA
- TRMT10C (tRNA methyltransferase 10C, mitochondrial RNase P subunit): involved in, IEA

Further genes annotated to more specific terms (1):
- PRORP (protein only RNase P catalytic subunit)

GO term: mitochondrial RNA 5'-end processing
Any process involved in forming the mature 5' end of an RNA molecule transcribed from a mitochondrial genome; occurs in the mitochondrion.
Identifier: GO:0000964
Parent terms: is a mitochondrial RNA processing; is a RNA 5'-end processing
Child terms with annotated genes: mitochondrial tRNA 5'-end processing (2)
